# neurodevelopmental disorder with microcephaly, cortical malformations, and spasticity

Organism: Xenopus laevis
Source: Alliance of Genome Resources disease annotations
Evidence codes: IEA electronic annotation

An autosomal recessive intellectual developmental disorder characterized by developmental delay, microcephaly, impaired speech and ambulation, epilepsy, and cortical malformations, with a relatively wide spectrum of severity ranging from early death to intellectual disability with mild motor impairment, that has material basis in homozygous or compound heterozygous mutation in the TMX2 gene on chromosome 11q12.

Associated genes (1):
- tmx2.S (thioredoxin related transmembrane protein 2 S homeolog): implicated via orthology, IEA based on TMX2 (Hsa)

Identifier: DOID:0070832
Synonyms: NEDMCMS; VANDERVORE-SCHOT SYNDROME
Parent terms: is a autosomal recessive intellectual developmental disorder; is a microcephaly; is a Muscle Spasticity
